Mitochondrial Complex II Deficiency Nuclear Type 4
Rattus norvegicus, Rat Genome Database disease ontology annotations

A severe autosomal recessive disorder characterized by early-onset progressive neurodegeneration with leukoencephalopathy. Caused by homozygous or compound heterozygous mutation in the succinate dehydrogenase complex subunit B gene (SDHB) on chromosome 1p36. (OMIM)

Identifier: DOID:9004224
Synonyms: MC2DN4
Parent terms: is a mitochondrial complex II deficiency
Evidence codes: ISO sequence orthology

Genes annotated directly (1):
- Sdhb (succinate dehydrogenase complex iron sulfur subunit B): ISO from OMIM; ISO from ClinVar PMID:12000816
